# 7BS N6-adenosine DNA/RNA methyltransferases

Organism: Homo sapiens
Source: HGNC gene groups

Members (10):
- DIMT1 (DIM1 rRNA methyltransferase and ribosome maturation factor)
- METTL14 (methyltransferase 14, N6-adenosine-methyltransferase non-catalytic subunit)
- METTL16 (methyltransferase 16, RNA N6-adenosine)
- METTL3 (methyltransferase 3, N6-adenosine-methyltransferase complex catalytic subunit)
- METTL4 (methyltransferase 4, N6-adenosine)
- METTL5 (methyltransferase 5, N6-adenosine)
- PCIF1 (phosphorylated CTD interacting factor 1)
- TFB1M (transcription factor B1, mitochondrial)
- TFB2M (transcription factor B2, mitochondrial)
- ZCCHC4 (zinc finger CCHC-type containing 4)

Identifier: HGNC group 2061
Parent terms: subgroup of 7BS DNA/RNA methyltransferases
